Organism: Homo sapiens
Source: Harmonizome dataset DisGeNET Gene-Disease Associations
Set type: disease
Association: gene-disease associations curated from genetic association studies
Measurement: genetic association by data aggregation from genome-wide association and other genetic association studies

Genes (19):
- ADCY1 (adenylate cyclase 1)
- BAP1 (BRCA1 associated deubiquitinase 1)
- BRAF (B-Raf proto-oncogene, serine/threonine kinase)
- CD274 (CD274 molecule)
- CDKN2A (cyclin dependent kinase inhibitor 2A)
- CTLA4 (cytotoxic T-lymphocyte associated protein 4)
- DCC (DCC netrin 1 receptor)
- EML4 (EMAP like 4)
- GNA11 (G protein subunit alpha 11)
- GNAQ (G protein subunit alpha q)
- HPSE (heparanase)
- KIT (KIT proto-oncogene, receptor tyrosine kinase)
- MAGEC2 (MAGE family member C2)
- NRAS (NRAS proto-oncogene, GTPase)
- PTEN (phosphatase and tensin homolog)
- SF3B1 (splicing factor 3b subunit 1)
- TERT (telomerase reverse transcriptase)
- TP53 (tumor protein p53)
- TSC1 (TSC complex subunit 1)

Gene list: Mucosal Melanoma
Link: https://www.disgenet.org/browser/0/1/0/C3898222
